Set: PMC7157599 F3
Species: Homo sapiens
Database: Enrichr library PFOCR Pathways 2023
Study: PMC7157599
Set type: genes read from a pathway figure of a published paper
Resource: https://pfocr.wikipathways.org/

Genes (13):
- APC (APC regulator of Wnt signaling pathway)
- HUWE1 (HECT, UBA and WWE domain containing E3 ubiquitin protein ligase 1)
- ITCH (itchy E3 ubiquitin protein ligase)
- NEDD4 (NEDD4 E3 ubiquitin protein ligase)
- NEDD4L (NEDD4 like E3 ubiquitin protein ligase)
- SMAD2 (SMAD family member 2)
- SMAD3 (SMAD family member 3)
- SMAD7 (SMAD family member 7)
- SMURF1 (SMAD specific E3 ubiquitin protein ligase 1)
- SMURF2 (SMAD specific E3 ubiquitin protein ligase 2)
- UBR5 (ubiquitin protein ligase E3 component n-recognin 5)
- WWP1 (WW domain containing E3 ubiquitin protein ligase 1)
- WWP2 (WW domain containing E3 ubiquitin protein ligase 2)
